Organism: Bos taurus
Source: Gene Ontology annotations
Aspect: molecular function
Evidence codes: IBA biological aspect of ancestor; IEA electronic annotation; ISS sequence or structural similarity

Genes annotated directly (22):
- EIF2B1: contributes to, IEA; IBA
- EIF2B2: contributes to, ISS | enables, IBA
- EIF2B3: contributes to, IEA; ISS | enables, IBA
- EIF2B4: contributes to, IEA; ISS | enables, IBA
- EIF2B5: contributes to, IEA | enables, IBA
- EIF2S2: enables, IEA; IBA; ISS
- EIF2S3: enables, ISS; IBA
- EIF3A: contributes to, IEA | enables, IEA
- EIF3B: contributes to, ISS; IBA; IEA | enables, IEA
- EIF3CL: contributes to, ISS; IBA | enables, IEA
- EIF3D: contributes to, ISS; IBA; IEA | enables, IEA
- EIF3E: contributes to, ISS; IBA | enables, IEA
- EIF3F: contributes to, IBA; IEA | enables, IEA
- EIF3G: contributes to, ISS | enables, IEA; IBA
- EIF3H: contributes to, ISS; IBA | enables, IEA
- EIF3K: contributes to, ISS; IBA; IEA | enables, IEA
- EIF3L: contributes to, IEA; ISS; IBA | enables, IEA
- EIF3M: enables, IEA | contributes to, IBA
- EIF4G1: enables, IBA; IEA
- EIF4G2: enables, IBA; IEA; ISS
- EIF5B: enables, IBA; IEA
- MCTS1 (MCTS1 re-initiation and release factor): enables, ISS; IBA

Genes annotated directly: enables, IEA; IBA (8):
- A0A3Q1MRS1
- EIF1
- EIF4E1B
- EIF4E2
- EIF4E3
- EIF5
- MTIF2
- MTIF3

Genes annotated directly: enables, IEA (8):
DENR, EIF1AD, EIF1AX, EIF1AY, EIF1B, EIF2A, EIF3J, EIF6

Genes annotated directly: enables, IEA; ISS; IBA (4):
- EIF3I
- EIF2D
- EIF4E
- EIF2S1

GO term: translation initiation factor activity
Functions in the initiation of ribosome-mediated translation of mRNA into a polypeptide.
Identifier: GO:0003743
Parent terms: is a translation factor activity
Child terms with annotated genes: cap-dependent translation initiation factor activity (1); IRES-mediated translation initiation factor activity (1)
